autosomal recessive nonsyndromic deafness 49
Xenopus laevis, Alliance of Genome Resources disease annotations

An autosomal recessive nonsyndromic deafness that is characterized by prelingual onset with moderate to profound, stable hearing loss and has material basis in mutation in the MARVELD2 gene on chromosome 5q13.

Identifier: DOID:0110506
Synonyms: autosomal recessive deafness 49; AUTOSOMAL RECESSIVE NONSYNDROMIC HEARING LOSS 49; DFNB49; MARVELD2-RELATED CONDITION; MARVELD2-RELATED DISORDERS; neurosensory deafness, autosomal recessive 49
Parent terms: is a autosomal recessive nonsyndromic deafness
Evidence codes: IEA electronic annotation

Associated genes (1):
- marveld2.L (MARVEL domain containing 2 L homeolog): implicated via orthology, IEA based on MARVELD2 (Hsa)
